GO term: positive regulation of proteasomal ubiquitin-dependent protein catabolic process
Species: Rattus norvegicus
Database: Gene Ontology annotations
Description: Any process that activates or increases the frequency, rate or extent of the breakdown of a protein or peptide by hydrolysis of its peptide bonds, initiated by the covalent attachment of ubiquitin, and mediated by the proteasome.
Identifier: GO:0032436
Synonyms: up regulation of proteasomal ubiquitin-dependent protein catabolic process; up-regulation of proteasomal ubiquitin-dependent protein catabolic process; upregulation of proteasomal ubiquitin-dependent protein catabolic process
Parent terms: is a regulation of proteasomal ubiquitin-dependent protein catabolic process; is a positive regulation of proteasomal protein catabolic process; is a positive regulation of ubiquitin-dependent protein catabolic process
Regulates: positively regulates proteasome-mediated ubiquitin-dependent protein catabolic process
Child terms with annotated genes: positive regulation of SCF-dependent proteasomal ubiquitin-dependent catabolic process (4); positive regulation of anaphase-promoting complex-dependent catabolic process (3)
Aspect: biological process
Evidence codes: IBA biological aspect of ancestor; IEA electronic annotation; IMP mutant phenotype; ISO sequence orthology; ISS sequence or structural similarity

Genes annotated directly (15):
- Plk3 (polo-like kinase 3): involved in, ISS; IEA; ISO
- Axin1 (axin 1): acts upstream of or within, ISO | involved in, IBA
- Trib3 (tribbles pseudokinase 3): involved in, IBA
- Sh3rf2 (SH3 domain containing ring finger 2): involved in, IMP PMID:22128169; IEA; ISO
- Dda1 (DET1 and DDB1 associated 1): involved in, IBA
- Akt1 (AKT serine/threonine kinase 1): acts upstream of or within, ISO | involved in, ISO
- Csnk1d (casein kinase 1, delta): involved in, ISS; IBA; ISO
- Pabir1 (PP2A Aalpha (PPP2R1A) and B55A (PPP2R2A) interacting phosphatase regulator 1): involved in, ISS; IBA; ISO
- Gsk3b (glycogen synthase kinase 3 beta): acts upstream of or within, ISO | involved in, IBA; ISO
- Clu (clusterin): involved in, ISS; IBA; ISO
- Plk2 (polo-like kinase 2): involved in, IMP PMID:18723513
- Axin2 (axin 2): involved in, IBA
- Ube2v2 (ubiquitin conjugating enzyme E2 V2): involved in, IMP PMID:12750002
- Rnf180 (ring finger protein 180): acts upstream of or within, ISO | involved in, IBA
- Trib2 (tribbles pseudokinase 2): involved in, IBA; IEA; ISO

Genes annotated directly: involved in, IEA; ISO (18):
- Cbfa2t3 (CBFA2/RUNX1 partner transcriptional co-repressor 3)
- Cop1 (COP1, E3 ubiquitin ligase)
- Dab2 (DAB adaptor protein 2)
- Ddrgk1 (DDRGK domain containing 1)
- Dvl1 (dishevelled segment polarity protein 1)
- Lrrk2 (leucine-rich repeat kinase 2)
- Mdm2 (MDM2 proto-oncogene)
- Nkd2 (NKD inhibitor of WNT signaling pathway 2)
- Nop53 (NOP53 ribosome biogenesis factor)
- Pias1 (protein inhibitor of activated STAT, 1)
- Prkn (parkin RBR E3 ubiquitin protein ligase)
- Psen1 (presenilin 1)
- Rad23a (RAD23 nucleotide excision repair protein A)
- Socs5 (suppressor of cytokine signaling 5)
- Stub1 (STIP1 homology and U-box containing protein 1)
- Usp5 (ubiquitin specific peptidase 5)
- Vcp (valosin-containing protein)
- Zyg11b (zyg-11 family member B, cell cycle regulator)

Genes annotated directly: acts upstream of or within, ISO (9):
- Atg7 (autophagy related 7)
- Aurka (aurora kinase A)
- Bbs7 (Bardet-Biedl syndrome 7)
- Chfr (checkpoint with forkhead and ring finger domains)
- Fbxo22 (F-box protein 22)
- Gba1 (glucosylceramidase beta 1)
- Gclc (glutamate-cysteine ligase, catalytic subunit)
- Il33 (interleukin 33)
- Zfand2a (zinc finger AN1-type containing 2A)

Genes annotated directly: involved in, ISO (23):
- Csnk1a1 (casein kinase 1, alpha 1)
- Csnk1e (casein kinase 1, epsilon)
- Dnajb2 (DnaJ heat shock protein family (Hsp40) member B2)
- Fbxw8 (F-box and WD repeat domain containing 8)
- Hamp (hepcidin antimicrobial peptide)
- Hspbp1 (HSPA (Hsp70) binding protein 1)
- Klhl40 (kelch-like family member 40)
- Mapk8 (mitogen-activated protein kinase 8)
- Mapk9 (mitogen-activated protein kinase 9)
- Nub1 (negative regulator of ubiquitin-like proteins 1)
- Paqr3 (progestin and adipoQ receptor family member 3)
- Prickle1 (prickle planar cell polarity protein 1)
- Psen2 (presenilin 2)
- Rbx1 (ring-box 1)
- Rchy1 (ring finger and CHY zinc finger domain containing 1)
- Sirt1 (sirtuin 1)
- Sirt6 (sirtuin 6)
- Sumo1 (small ubiquitin-like modifier 1)
- Sumo2 (small ubiquitin-like modifier 2)
- Taf1 (TATA-box binding protein associated factor 1)
- Tf (transferrin)
- Trib1 (tribbles pseudokinase 1)
- Zer1 (zyg-11 related, cell cycle regulator)

Genes annotated directly: involved in, IBA; ISO (4):
- Gsk3a (glycogen synthase kinase 3 alpha)
- Hspa1b (heat shock protein family A (Hsp70) member 1B)
- Det1 (DET1 partner of COP1 E3 ubiquitin ligase)
- Hspa1a (heat shock protein family A (Hsp70) member 1A)

Genes annotated directly: involved in, ISS; ISO (5):
Gabarap Plk1 Psmd10 Rack1 Sirt2

Shown not to apply (1):
- Bag2 (BAG cochaperone 2): involved in, ISO

Further genes annotated to more specific terms (6):
Mtor, Setsip, Ccdc6, Fzr1, Cdc20, Set
